MP_DECREASED_HEPATOCYTE_RESPIRATION
Mus musculus, MSigDB 2026.2.Mm, Mammalian Phenotype Ontology

reduction in liver cells in the enzymatic release of energy from organic compounds (especially carbohydrates and fats) which either requires oxygen (aerobic respiration) or does not (anaerobic respiration)

Exact source: MP:0014910

Members (8):
- Lmna (lamin A)
- Sod2 (superoxide dismutase 2, mitochondrial)
- Pink1 (PTEN induced putative kinase 1)
- Pdss2 (prenyl (solanesyl) diphosphate synthase, subunit 2)
- Cox14 (cytochrome c oxidase assembly protein 14)
- Sat1 (spermidine/spermine N1-acetyl transferase 1)
- mt-Nd6 (NADH dehydrogenase 6, mitochondrial)
- Pon3 (paraoxonase 3)
